Gene list: NETO2
Species: Homo sapiens
Database: Enrichr library BioPlex 2017
Set type: proteins that physically interact with the named protein or belong to its complex
Resource: http://bioplex.hms.harvard.edu/

Genes (15):
- ADAM33 (ADAM metallopeptidase domain 33)
- ASIC4 (acid sensing ion channel subunit family member 4)
- BTNL8 (butyrophilin like 8)
- CDC50B (cell division cycle 50 P4-ATPase accessory subunit B)
- CLEC2D (C-type lectin domain family 2 member D)
- HLA-C (major histocompatibility complex, class I, C)
- HLA-DRA (major histocompatibility complex, class II, DR alpha)
- HTR3A (5-hydroxytryptamine receptor 3A)
- HTR3C (5-hydroxytryptamine receptor 3C)
- IL9R (interleukin 9 receptor)
- PON2 (paraoxonase 2)
- PTCH1 (patched 1)
- TMED6 (transmembrane p24 trafficking protein 6)
- TMPRSS3 (transmembrane serine protease 3)
- ZNRF4 (zinc and ring finger 4)
